Disease: Skin lesion
Species: Homo sapiens
Database: DisGeNET, all sources
UMLS: C0037284
Class: Disease or Syndrome

Score 0.1 to 0.3 (12):
PTEN, BRAF, IFNG, IL4, IL6, IL10, IL17A, TNF, TP53, IL22, IL23A, TSLP

Score below 0.1, mostly text-mined (551):
IL1B, IL5, IL13, CCL17, IFNA1, IFNA13, IL33, TGFB1, CAMP, CASP1, IL15, S100A7, CCL2, STAT3, IL31, FLG, ICAM1, NCAM1, TRBV20OR9-2, TSC2, FOXP3, AS3MT, BCL2, CCR4, EGF,
EGFR, ERCC2, GATA3, HIF1A, HMGB1, IL1A, IL2, IL18, KIT, MSH2, PCNA, MAPK1, STAT1, TSC1, CD274, AHR, ANXA1, BMI1, CD28, TNFRSF8, CDKN2A, DEFB4A, DSG1, EPHB2, MTOR,
GCG, GSTM1, GSTP1, HLA-C, IL2RA, CXCL8, ISG20, MIF, MLH1, MRC1, PAK1, PIK3CA, CCL5, CCL22, TRIM21, TLR4, IL24, IL17F, SLCO6A1, GSTK1, MIR146A, MIR155, MIR21, DEFB4B, COMMD3-BMI1,
BDNF, SERPINH1, CD40, CD40LG, CDH1, CETN1, CCR3, CCR5, CCR6, CSF2, CCN2, CYP1A1, DEFB1, DSG3, DUSP1, ELN, FGF7, GABPA, GJB2, CXCR3, GSTT1, MSH6, GZMB, HFE, HLA-DMA,
HLCS, FOXA1, HSPA4, IFNB1, CCN1, IL16, IVL, LDHA, MBL2, MCAM, MDM2, MEN1, MMP9, MTHFR, MYB, MYD88, NFE2L2, PNP, PDGFRA, PDGFRB, PIK3CB, PIK3CD, PIK3CG, PLA2G1B, MAPK3,
PROC, PTGS2, PTPN6, CCL20, SOAT1, TAC1, ADAM17, TAP1, TGFA, TNFRSF1A, VCAM1, VEGFA, XPA, XPC, CDR3, AIM2, GNLY, TNFSF13B, EBP, SIRT1, SMUG1, IL17B, HPGDS, CD207, IL20,
IL21R, NSDHL, SDF4, IL17D, IL26, MYDGF, CLEC4C, FLCN, IL27, SUMO4, MIR150, H3P10, ADAR, ADM, AFP, AGER, AHCY, AIF1, AKT1, ALOX5, ANXA6, APEX1, XIAP, FAS, ARG1,
ATF1, B2M, BAX, CCND1, BCL3, BCL6, TNFRSF17, BCR, CEACAM1, BLM, BMP4, BMP6, DST, BSG, BTK, C5, C5AR1, CACNA1A, CAST, CASP3, CASP5, CAT, CCK, KRIT1, CD1A,
CD1B, CD14, CD22, CD27, CD34, CD63, CD68, CD69, CD74, CDC6, CDKN1A, CDKN1B, CDKN2D, CD52, CEBPD, CHI3L1, CLU, CCR1, CCR7, COL17A1, COX7B, CRABP2, CRH, CRHR1, CRP,
CTNND1, CTSE, CTSK, DAPK1, DCN, ACE, AKR1C1, DHFR, ECM1, EDN1, EDNRB, EGR1, EPHA4, ERBB2, ERCC1, ETS1, F2, F9, FAT1, FCGR3A, FCGR3B, FGF2, FGFR3, FLNA, FLNB,
FLT3, FLT4, FN1, FOLR1, FUCA1, GATA2, GCGR, GJB3, GLI2, GLO1, GLP1R, GNAS, SFN, GPER1, GRN, CXCL1, HCCS, HDAC1, HDAC2, HHEX, HLA-A, HLA-B, HMGA1, HSP90AA1, HSPD1,
HTR7, TNC, IDH1, IFI16, IFI27, IFNAR1, IGF1, IGH, IGHG3, IL2RB, IL7, IL11, IL12RB1, CXCL10, INPP5A, IRAK1, IRF6, IRS1, ITGA4, ITGAE, ITGAM, ITGAX, ITIH4, JUN, KISS1,
KRAS, KRT5, KRT16, LAMC2, LCN2, LDLR, LGALS3, SH2D1A, LYZ, SMAD3, MAS1, MC1R, MCL1, MET, MFAP4, MKI67, MME, MMP1, MPI, MPO, MT-CO2, MTRR, MX1, MYC, NGF,
NOS2, NOS3, NRAS, OGG1, REG3A, PDCD1, ENPP1, ABCB1, PLCB3, PLG, PLXNA2, PMM2, POLG, MAPK8, MAP2K7, EIF2AK2, PRL, PSMD9, PTPRC, PTX3, MOK, RAF1, RARRES2, PLAAT4, RBP2,
REL, REG1A, S100A4, S100A8, S100A9, CCL3, CCL4, CCL11, CCL13, CCL18, SDC1, SEA, SELPLG, SLC7A1, SLC7A2, SLC12A3, SMARCA1, SNAI1, SOX9, SOX11, SPP1, SPRR1A, SPRR3, SRF, SRY,
STAT5A, STAT5B, STAT6, TACR1, TAP2, TAT, TCF4, PRDX2, TEK, TGFBR2, TGM2, THBS1, THY1, TLR2, TRPM2, TSHR, TNFSF4, TYMS, TYR, UBE2B, UROS, TRPV1, WT1, XRCC1, YWHAZ,
FGF23, USP9X, NR0B2, MMP23B, MMP23A, IKBKG, USO1, AKR1C3, SOCS1, TNFSF13, TNFRSF6B, TMEM11, KYNU, TRPA1, MYOM2, IL33R, PDLIM7, SLIT2, GSTO1, GDF15, TOX, TNFSF15, NR1H3, EDIL3, CCL26,
PEMT, SLC9A6, NXF1, CIB1, ZNRD2, ANP32B, POSTN, KHDRBS1, DCTN6, CCL27, LYVE1, SPINK5, CD160, WDHD1, PADI2, TREX1, TMC6, NLRP1, ZHX2, TBC1D9, STAB1, NCSTN, TNFRSF13B, MMD, SEC14L2,
LEMD3, CADM1, SETBP1, PRPF31, ZNF658, NUPR1, NPTN, FOXP1, IL37, IL17C, ADAMDEC1, IL19, CRNN, TMED7, CKLF, TLR7, TLR8, TNFRSF12A, SIRT7, SIRT6, SUFU, DUOX1, TLR9, KRT20, TET2,
TESC, MCUB, SLC29A3, MEG3, NLRP2, SLC12A9, ACKR3, AICDA, RHOJ, IL21, ACE2, ERVK-6, GOLPH3, XYLT2, SEMA4A, CARD14, VASH2, EHMT1, ZC3H12A, PPP1R2C, SHARPIN, IL38, GLIS2, UBASH3B, GFM1,
NAV3, OTULIN, DMKN, NLRP3, DCD, MMP21, BORCS7, GSTO2, GJB4, NAXE, SGCZ, DEFB104A, HT, LACC1, TMC8, IL23R, PLB1, AMOT, TRPV3, APOBEC3A, SPRED2, THSD7A, VAMAS6, PGP, ENDOV,
MIF-AS1, DPH3, STING1, TICAM2, GPR15LG, MIRLET7B, MIR210, MIR223, MIR31, DEFB104B, MIR202, OCM, CCR2, ZGLP1, HLP, TMED7-TICAM2, MICA, APOBEC3A_B, LINC02210-CRHR1, LINC01638, MTCO2P12, ERVK-32, LINC02605, H3P13, H3P23,
H3P29
